Organism: Rattus norvegicus
Source: miEAA, GO Annotations indirect mature

microRNAs (1):
rno-miR-29a-3p

microRNA set: negative regulation of synapse maturation (GO:2000297)
